Organism: Homo sapiens
Source: Enrichr library lncHUB lncRNA Co-Expression
Set type: genes whose expression correlates most with the named gene across public RNA-seq samples
Resource: https://amp.pharm.mssm.edu/lnchub/

Genes (100):
ABCB9, ABHD8, AMHR2, ARL6IP4, ASH2L, B9D2, BACC1, BBLN, BLOC1S1, BSPH1, C1QTNF8, CDC42EP4, COQ10A, CSDC2, CXCL13, CYP11A1, DAND5, DDA1, DEFB105A, DEFB105B, DLGAP3, DLK1, DOC2B, DRC9, EBP,
EDA, ELK1, FAM222A, FAM43B, FDXR, FLYWCH2, GCNA, GPR137, GRAMD1B, GRPEL1, GSTA3, HIGD2A, IFI27L1, IKZF4, IL1R2, INHA, INPP1, KCNA4, KREMEN2, KRTAP20-3, LHX1, LILRB5, LONP1, LRRC73, LRRTM1,
LYPD1, MAMSTR, MAP3K15, MED25, MEIS1, MGARP, MRPL22, MTRNR2L10, MTRNR2L13, MTRNR2L5, MTRNR2L7, NAA38, NDUFB11, NDUFC1, NR5A1, PAM16, PHPT1, PNKP, PORCN, PQBP1, PRAF2, PRDX2, PRKACA, PTOV1, RELB,
RNASE11, RNASEK-C17orf49, RNF227, SCGB1C1, SCGB1C2, SHISA8, SIMC1, SLC8B1, SMIM10L2A, SMIM10L2B, SOCS1, SRRM3, SSTR5, STAR, STKLD1, SYCE2, TIMM17B, TMEM52, TNFRSF4, TP73, TRAF2, TRPC5OS, WHRN, ZDHHC19, ZNF275

Gene set: LINC02091
